# SIK1 (salt inducible kinase 1)

Organism: Homo sapiens
Source: KEA3, PhosphoSitePlus 2021 library
Content: substrates from PhosphoSitePlus

Substrates (1):
NCOR2
